# normal morphology during phosphate starvation

Organism: Schizosaccharomyces pombe
Source: PomBase single-locus phenotype annotations

A cell phenotype characterized by normal cell morphology (i.e. size, shape, and structure indistinguishable from wild type) when the cell is subject to phophate starvation.

Genes whose perturbation gives this phenotype (1):
- maf1 (RNA polymerase III-inhibiting protein Maf1): maf1delta (deletion, microscopy) PMID:36794724

Identifier: FYPO:0008119
Parent terms: is a normal cell morphology
